GO term: xylosyltransferase activity
Species: Arabidopsis thaliana
Database: Gene Ontology annotations
Description: Catalysis of the transfer of a xylosyl group to an acceptor molecule, typically another carbohydrate or a lipid.
Identifier: GO:0042285
Parent terms: is a pentosyltransferase activity
Child terms with annotated genes: xyloglucan 6-xylosyltransferase activity (5); UDP-xylosyltransferase activity (12)
Aspect: molecular function
Evidence codes: IBA biological aspect of ancestor; IDA direct assay; IEA electronic annotation; IMP mutant phenotype

Genes annotated directly (6):
- IRX14 (Nucleotide-diphospho-sugar transferases superfamily protein): enables, IMP PMID:17944810; IBA; IEA
- IRX14-L (Nucleotide-diphospho-sugar transferases superfamily protein): enables, IMP PMID:20335400; IBA; IEA
- IRX9 (Nucleotide-diphospho-sugar transferases superfamily protein): enables, IMP PMID:17944810; IBA
- IRX9-L (Nucleotide-diphospho-sugar transferases superfamily protein): enables, IMP PMID:20335400; IBA
- MGP4 (Nucleotide-diphospho-sugar transferase family protein): enables, IDA PMID:21288267
- XYLT (beta-1,2-xylosyltransferase): enables, IDA PMID:10781814

Further genes annotated to more specific terms (10):
XGD1 XXT3 UF3GT XXT5 RGXT1 XT1 XT2 XXT4 RGXT3 RGXT2
